Human rhinovirus A24 1B
Homo sapiens, Enrichr library Virus-Host PPI P-HIPSTer 2020

Set type: human proteins that interact, or are predicted to interact, with a virus or viral protein
Resource: http://phipster.org/

Genes (26):
- YWHAB (tyrosine 3-monooxygenase/tryptophan 5-monooxygenase activation protein beta)
- CSMD3 (CUB and Sushi multiple domains 3)
- FN1 (fibronectin 1)
- SELP (selectin P)
- CD55 (CD55 molecule (Cromer blood group))
- YWHAZ (tyrosine 3-monooxygenase/tryptophan 5-monooxygenase activation protein zeta)
- NPM1 (nucleophosmin 1)
- YWHAG (tyrosine 3-monooxygenase/tryptophan 5-monooxygenase activation protein gamma)
- SFN (stratifin)
- ICAM1 (intercellular adhesion molecule 1)
- ITGA4 (integrin subunit alpha 4)
- STAT1 (signal transducer and activator of transcription 1)
- APP (amyloid beta precursor protein)
- YWHAQ (tyrosine 3-monooxygenase/tryptophan 5-monooxygenase activation protein theta)
- YWHAH (tyrosine 3-monooxygenase/tryptophan 5-monooxygenase activation protein eta)
- BRCA1 (BRCA1 DNA repair associated)
- ICAM5 (intercellular adhesion molecule 5)
- CD46 (CD46 molecule)
- CSNK2A1 (casein kinase 2 alpha 1)
- ELAVL1 (ELAV like RNA binding protein 1)
- STAT3 (signal transducer and activator of transcription 3)
- GRB2 (growth factor receptor bound protein 2)
- YWHAE (tyrosine 3-monooxygenase/tryptophan 5-monooxygenase activation protein epsilon)
- BAG3 (BAG cochaperone 3)
- VCAM1 (vascular cell adhesion molecule 1)
- SRC (SRC proto-oncogene, non-receptor tyrosine kinase)
